Organism: Homo sapiens
Source: ChEA3 tissue library, osteoblast
Content: genes co-expressed with the factor in samples of this tissue

Co-expressed genes (300):
GON4L, PHLPP2, NCOR1, ZNF234, CEP164, SS18, TRAPPC10, LMO7, HERC2P9, SEC31A, WNK1, NKTR, TASOR2, MCM3AP, DZIP1L, ZNF587, CHST15, GOLM2, MAP1A, WWC2, FNBP4, MIA3, TBC1D24, ATP6V1B1, ZNF761,
POMT1, UVSSA, UBN2, ARHGAP31, ZNF621, MON2, ERV3-1, ZNF491, ZNF841, TASOR, SIDT2, NFAT5, NF1, PDXDC1, TAF1, ZC3H11A, LIMA1, TTC3, EP400P1, BPTF, AAK1, FHIP2A, FCHSD2, RP11-504P24.3, GK5,
TJP1, GOLGB1, CMTR2, ARHGEF17, FEM1B, MPDZ, ITSN2, SENP6, ANKIB1, MFN1, ANKRD17, GLS, FAM120A, ALPK2, BTAF1, YTHDC2, MARK3, GPR135, TARBP1, LPP, COG3, LMF1, AGO4, SFSWAP, SMG1,
ZNF224, PEAK1, ALS2, CCDC200, LONP2, NPIPB5, MICAL3, RALGAPB, SCYL2, PRR16, VPS26B, PHF8, DNAJC10, PRDM16, MBNL1, TRAPPC11, AFF4, ATP11B, FAM193A, UBE4A, SETD5, SNX30, BMS1P4, MYSM1, RSPRY1,
RAB11FIP1P1, VPS36, USP45, TNRC6A, ZKSCAN1, LHX4, PRR14L, BCLAF3, CYP2E1, LRRC37A16P, SRPK2, CALM2P2, PPP1R12B, QRICH2, TEAD1, PHLDB1, KMT2E, SYT2, CDC42EP3, MAP4K5, BRD10, SMC5, GATAD1, ZNF778, ARMCX2,
BRAF, CDR2, SETX, ATAD2B, ZNF783, CDH11, ZBTB40, USP38, SMG1P7, ZNF329, CCDC186, ZNF418, ZNF18, HYCC2, RGL4, MUM1, MAGI1, MT-ND5, ZNF419, KLC1, ZKSCAN8, SPTAN1, ZNF449, MTCL1, SON,
NFATC3, CCNT2, TMEM117, KLF12, ZNF789, MED23, PPIP5K2, ECPAS, LARP1B, AMOTL2, OGT, USP34, ARMCX5, TMPRSS9, DCAF17, NRBP2, ZNF44, PHF20L1, PDLIM5, SNPH, ZNF605, DIDO1, UBE2Q2P1, ARHGEF12, STK38,
PFN1P2, CTNND1, MTDH, ATMIN, SEC16A, ZNF333, DGKE, ZNF671, PLEKHG2, CRIM1, DPY19L3, ZNF318, DOP1A, ZNF117, COG7, ZNF423, HECTD1, XPR1, RP11-419C5.2, FARP2, INPP4A, RANBP2, USP48, AP4E1, DAGLA,
TEP1, NBPF12, UBE2G2, ZNF655, VWA8, ENTPD4, BTN2A3P, PCF11, URI1, ZNF549, BMS1P1, ZNF75D, ZNF800, RPS6KC1, AKAP9, SLC9A7P1, NPIPB4, NSD1, ARHGEF10, SUPT20H, GOLGA3, TRIP11, SLC7A6, TUT4, ZNF189,
SETD2, MRPS31P5, SKIC3, SCAF8, QKI, TAOK1, RP11-644F5.10, ZNF398, BICD1, NDEL1, LMTK2, CHFR, NBPF1, ZNF623, USP47, KIDINS220, THOC2, NR2C2, SEC23IP, KRIT1, CHD9, HIF1A, EFR3A, NSD3, RBAK,
CLIC4, SF3B1, DGKH, DDI2, PLXNA1, PTPN21, KIF3A, ZXDC, PCSK7, NBPF15, CACNA2D1, ZNF251, HEATR5B, SCAF11, VCAN, TNKS2, ENAH, ZMYM4, AASS, USP24, CLCC1, CLINT1, VPS13B, GRK4, WWC3,
ZNF594, ATP6V0A1, ABI2, RP4-631H13.6, PIK3C2A, CCSER2, MT-CYB, RP11-762H8.2, PBLD, ARMCX4, SRGAP2, WDR27, ZNF773, SH3YL1, RP11-23J9.7, CEP104, KIAA1671, EBLN2, TTC28, IDE, ZSCAN29, RIMKLB, CC2D1B, ATXN7, TSSK4

Transcription factor: PRDM15 (PR/SET domain 15)
